KSR1 (kinase suppressor of ras 1)
Homo sapiens, KEA3, STRING.bind library

Content: physical partners from STRING

Interacting proteins (120):
TIAM1, PEBP1, TENT4A, IQGAP1, TRIM24, ITGA2B, CLEC4M, INPP5E, QKI, AGK, MAPK1, ARRB1, SGK3, PTPN14, SPRY2, AGGF1, CSNK2B, MARK4, PLEKHA5, RRAS2, KSR2, HRAS, PLK3, SRC, KRAS,
PLEKHA7, MELK, YWHAB, PTPN13, LIMA1, CNKSR2, NME1, LNX1, PPP2CA, YWHAZ, ZC3HAV1, LSP1, FAM131B, RAP1A, BDNF, HDAC5, ATG7, YWHAQ, PPP2CB, IGDCC3, A1BG-AS1, MAP2K5, MAGI3, LRFN1, CD209,
NRAS, BRAP, MAGI1, DLG5, SFN, BCL2L11, CAV1, VCL, FXR1, CSNK1A1, RAPGEF1, SAMD12, CSNK2A3, CSK, YWHAG, FGA, KIF16B, APBB1IP, MAP2K1, CASK, RALGPS2, BIRC6, RAP1B, MAP2K2, KDM7A,
CNKSR3, MPRIP, AGTRAP, AKAP9, MARK3, KIF13B, KIF1C, BRAF, TANC2, MICALL1, PDZD2, GAB2, HSP90AA1, YWHAE, FGB, VWF, ARAF, GRID2IP, YWHAH, CLCN6, SH3PXD2A, FAM114A2, ESRP1, KIF1B, CNKSR1,
RAF1, MAPK3, PLK5, IPCEF1, ITGB3, MARK2, SND1, AP3B1, CSNK2A1, CSNK2A2, PAPSS1, MAP2K7, FGG, ARRB2, TRAK1, FN1, LMNA, KIAA1549, PATJ, TLN1
